PMC10755271__F6
Homo sapiens, Harmonizome dataset PFOCR Pathway Figure Associations 2024

Network pharmacology and experimental evidence: MAPK signaling pathway is involved in the anti-asthma roles of Perilla frutescens leaf (Pathway Figure Optical Character Recognition, )

Study: PMC10755271
Link: https://pfocr.wikipathways.org/figures/PMC10755271__F6.html
Set type: pathway
Association: protein-pathway associations extracted from figures in published literature
Measurement: association by literature curation

Genes (46):
- AKT1 (AKT serine/threonine kinase 1)
- ALDOA (aldolase, fructose-bisphosphate A)
- AR (androgen receptor)
- ARG1 (arginase 1)
- BTK (Bruton tyrosine kinase)
- CTSD (cathepsin D)
- EGFR (epidermal growth factor receptor)
- ELANE (elastase, neutrophil expressed)
- EP300 (EP300 lysine acetyltransferase)
- ESR1 (estrogen receptor 1)
- F2 (coagulation factor II, thrombin)
- FGF2 (fibroblast growth factor 2)
- FOS (Fos proto-oncogene, AP-1 transcription factor subunit)
- GNB1 (G protein subunit beta 1)
- GNG2 (G protein subunit gamma 2)
- GRB2 (growth factor receptor bound protein 2)
- HCK (HCK proto-oncogene, Src family tyrosine kinase)
- HRAS (HRas proto-oncogene, GTPase)
- HSP90AB1 (heat shock protein 90 alpha family class B member 1)
- IGF1 (insulin like growth factor 1)
- IGFBP3 (insulin like growth factor binding protein 3)
- IL2 (interleukin 2)
- IL6 (interleukin 6)
- JAK2 (Janus kinase 2)
- JAK3 (Janus kinase 3)
- JUN (Jun proto-oncogene, AP-1 transcription factor subunit)
- KDR (kinase insert domain receptor)
- LCK (LCK proto-oncogene, Src family tyrosine kinase)
- MAP2K1 (mitogen-activated protein kinase kinase 1)
- MAPK1 (mitogen-activated protein kinase 1)
- MAPK8 (mitogen-activated protein kinase 8)
- MMP9 (matrix metallopeptidase 9)
- NFKB1 (nuclear factor kappa B subunit 1)
- NOS3 (nitric oxide synthase 3)
- PDPK1 (3-phosphoinositide dependent protein kinase 1)
- PLG (plasminogen)
- PTK2 (protein tyrosine kinase 2)
- PTPN11 (protein tyrosine phosphatase non-receptor type 11)
- RAC1 (Rac family small GTPase 1)
- RAF1 (Raf-1 proto-oncogene, serine/threonine kinase)
- RHOA (ras homolog family member A)
- SRC (SRC proto-oncogene, non-receptor tyrosine kinase)
- STAT1 (signal transducer and activator of transcription 1)
- SYK (spleen associated tyrosine kinase)
- TNF (tumor necrosis factor)
- VEGFA (vascular endothelial growth factor A)
